# guanidinoacetate methyltransferase deficiency

Organism: Xenopus laevis
Source: Alliance of Genome Resources disease annotations
Evidence codes: IEA electronic annotation

A cerebral creatine deficiency syndrome that is characterized by severe intellectual disability, seizures, speech problems and involuntary movements, has material basis in homozygous or compound heterozygous mutation in the GAMT gene on chromosome 19p13.

Associated genes (2):
- gamt.L (guanidinoacetate N-methyltransferase L homeolog): implicated via orthology, IEA based on GAMT (Hsa)
- gamt.S (guanidinoacetate N-methyltransferase S homeolog): implicated via orthology, IEA based on GAMT (Hsa)

Identifier: DOID:0050799
Synonyms: CCDS2; cerebral creatine deficiency syndrome 2; creatine deficiency syndrome due to GAMT deficiency; DEFICIENCY OF GUANIDINOACETATE METHYLTRANSFERASE; GAMT deficiency
Parent terms: is a cerebral creatine deficiency syndrome; is a movement disease; is a Language Development Disorders
